Organism: Homo sapiens
Source: Harmonizome dataset GAD Gene-Disease Associations
Set type: disease
Association: gene-disease associations curated from genetic association studies
Measurement: genetic association by data aggregation from genome-wide association and other genetic association studies

Genes (13):
- PPARG (peroxisome proliferator activated receptor gamma)
- IL6 (interleukin 6)
- CRP (C-reactive protein)
- TGFB1 (transforming growth factor beta 1)
- IL2 (interleukin 2)
- IL4 (interleukin 4)
- IL12B (interleukin 12B)
- IFNG (interferon gamma)
- TNF (tumor necrosis factor)
- IL6R (interleukin 6 receptor)
- IL10 (interleukin 10)
- ADIPOQ (adiponectin, C1Q and collagen domain containing)
- LTA (lymphotoxin alpha)

Gene list: esophageal neoplasms; hyperglycemia; oesophageal neoplasm
disease cluster belonging to disease group cancer (Genetic Association Database)
